resistance to chemicals: decreased (methyl methanesulfonate)
Candida albicans SC5314, Candida Genome Database phenotype annotations

Parent terms: is a resistance to chemicals: decreased

Genes whose perturbation gives this phenotype (41):
- ARP1 (actin-related protein 1): null, homozygous diploid, classical genetics PMID:33363697
- DPB4 (DNA polymerase epsilon noncatalytic subunit): null, homozygous diploid, classical genetics PMID:39207097
- ESA1 (NuA4 histone acetyltransferase complex catalytic subunit): reduction of function, homozygous diploid, classical genetics PMID:40795216; null, homozygous diploid, classical genetics PMID:23355007
- GIN1 (chromatin-modulating protein): null, homozygous diploid, classical genetics PMID:28183985; null, homozygous diploid, classical genetics PMID:17182857
- GLC7 (type 1 serine/threonine-protein phosphatase catalytic subunit): null, heterozygous diploid, classical genetics PMID:22542681
- GST1 (Gst1p): overexpression, homozygous diploid, classical genetics PMID:39402632
- HAT1 (histone acetyltransferase catalytic subunit): null, homozygous diploid, classical genetics PMID:23075292
- HAT2 (Hat2p): null, homozygous diploid, classical genetics PMID:23075292
- HFL1 (DNA polymerase epsilon noncatalytic subunit): null, homozygous diploid, classical genetics PMID:39207097; reduction of function, heterozygous diploid, classical genetics, N-terminal deletion mutant phenocopies null PMID:39207097
- HOF1 (formin-binding protein): null, homozygous diploid, classical genetics PMID:31940254
- HST3 (NAD-dependent histone deacetylase): null, heterozygous diploid, classical genetics PMID:20601951
- INO80: null, homozygous diploid, classical genetics PMID:35713098
- MEC1 (protein kinase): null, homozygous diploid, classical genetics PMID:21511048
- MMS2: null, homozygous diploid, classical genetics PMID:34995738
- MMS21 (SUMO ligase): null, homozygous diploid, classical genetics PMID:30530734
- MMS22 (Mms22p): repressible, heterozygous diploid, classical genetics, repressing conditions (met/cys) PMID:26438292
- MRE11 (MRX complex nuclease subunit): null, homozygous diploid, classical genetics PMID:17965250
- NBN1 (histone acetyltransferase): null, homozygous diploid, classical genetics PMID:18685084
- POL32 (DNA polymerase delta subunit): null, homozygous diploid, classical genetics PMID:36601868; reduction of function, homozygous diploid, classical genetics PMID:36601868
- PPH3 (phosphoprotein phosphatase PP4 catalytic subunit): null, homozygous diploid, classical genetics PMID:23083206; null, homozygous diploid, classical genetics PMID:21890819
- PSY2 (Psy2p): null, homozygous diploid, classical genetics PMID:28967545; null, homozygous diploid, classical genetics PMID:21890819
- PSY4: null, homozygous diploid, classical genetics PMID:28967545
- PTC2 (type 2C protein phosphatase): null, homozygous diploid, classical genetics PMID:20641018
- RAD18 (E3 ubiquitin-protein ligase): null, homozygous diploid, classical genetics PMID:39573927
- RAD32 (DNA-directed DNA polymerase eta): null, homozygous diploid, classical genetics PMID:29907984
- RAD50 (MRX complex DNA-binding subunit): null, homozygous diploid, classical genetics PMID:17965250
- RAD51 (recombinase): null, homozygous diploid, classical genetics PMID:37080389; null, homozygous diploid, classical genetics PMID:20206282
- RAD52 (recombinase): null, heterozygous diploid, classical genetics PMID:15306020; null, homozygous diploid, classical genetics PMID:20206282; null, homozygous diploid, classical genetics PMID:17965250; 2 more
- RAD53 (serine/threonine/tyrosine protein kinase): null, homozygous diploid, classical genetics PMID:17182857; null, homozygous diploid, classical genetics PMID:38921373
- RAD9 (chromatin-binding protein): null, homozygous diploid, classical genetics PMID:38921373; null, homozygous diploid, classical genetics PMID:17182857; null, homozygous diploid, classical genetics PMID:28183985
- REV1: null, homozygous diploid, classical genetics PMID:40671667; null, homozygous diploid, classical genetics PMID:39619432
- RTT101 (cullin): null, homozygous diploid, classical genetics PMID:26438292
- RTT109 (H3 histone acetyltransferase): null, homozygous diploid, classical genetics PMID:20080646; null, homozygous diploid, classical genetics, MMS at 0.0001¿0.01% PMID:33155404; null, homozygous diploid, classical genetics PMID:20601951
- SDS22 (type 1 protein phosphatase-activating protein): overexpression, heterozygous diploid, classical genetics PMID:27328280
- SGS1 (ATP-dependent DNA helicase): null, homozygous diploid, classical genetics PMID:21511048
- SHP1 (protein phosphatase regulator): null, homozygous diploid, classical genetics PMID:22542681
- SPT7 (SAGA histone acetyltransferase complex subunit): null, homozygous diploid, classical genetics PMID:35350439
- STH1: repressible, heterozygous diploid, classical genetics, repressing conditions PMID:35398216
- TIP41 (Tip41p): null, homozygous diploid, classical genetics PMID:37740510; null, homozygous diploid, classical genetics PMID:26851402
- UBC13: null, homozygous diploid, classical genetics PMID:34995738
- ULP2 (SUMO protease): null, homozygous diploid, classical genetics, solid YPD medium with 0.005% MMS PMID:36574460
